# DND41

Organism: Homo sapiens
Source: Harmonizome dataset CCLE Cell Line Gene Mutation Profiles
Set type: cell line
Association: gene-cell line associations by mutation of gene in cell line
Measurement: gene mutation by hybrid capture sequencing

cell line derived from haematopoietic_and_lymphoid_tissue (Cancer Cell Line Encyclopedia)

Genes (258):
AAK1, ABL2, ACACB, ADAM28, ADAMTS18, ADAMTSL3, ADARB2, ADCK5, ADGRB1, AKAP12, AKAP4, AKAP6, AKAP9, AKT1, ALK, ALPK1, ALPK2, ARHGEF12, AURKA, AURKC, BAD, BAP1, BCL2L1, BLNK, BMPR2,
BRCA1, BRCA2, BRD2, BTK, CACNB2, CAD, CAMK2A, CARD11, CARD9, CATSPERB, CDC25A, CDC42BPB, CDK14, CDK3, CDKN2D, CEP43, CHD1, CHD5, CHEK1, CHRNB4, CLTC, CLTCL1, CNTN6, COL3A1, COQ8A,
CRTC1, CSF3R, CSK, CSNK1D, CSNK1G2, CTBP2, CTNNA2, CXCR4, DAB1, DACH1, DAXX, DGKB, DICER1, DVL1, E2F1, EGFR, EIF2AK4, EIF3A, EIF4E, ELK1, EP300, EPHA5, EPHA6, ERBB3, EXT1,
FANCB, FANCL, FLNB, FOXP1, GLG1, GPR87, GRB2, GRIA3, GRK6, HDAC1, HIPK2, HIPK3, HOXA13, HOXD13, HSF1, HSP90B1, IDH1, IGF1R, IKZF3, ILK, INSR, IRS2, ITGB8, ITK, JUND,
KAT6A, KMT2A, KMT2C, KRAS, KTN1, LMNA, LMTK1, LMTK2, LRP1, LRP1B, LRRK1, LSP1, LTK, LZTR1, MAK, MAML1, MAML2, MAML3, MAP2K4, MAP2K7, MAP3K1, MAP3K12, MAP3K14, MAP3K4, MAP3K6,
MAP3K7, MAP4K2, MAPK11, MAPK6, MAPKAPK2, MARK1, MAST1, MAST3, MIEN1, MLF1, MLH1, MLLT1, MLLT3, MRE11, MSH3, MSH5, MTUS2, MYH1, MYH11, MYH9, MYO18B, MYT1, N4BP2, NAV3, NCAM1,
NCAPD3, NEK3, NEXMIF, NFKB1, NFKB2, NGF, NIPBL, NLRP3, NR1H2, NRAS, NTRK1, NUP214, NUP98, OR2L13, PAK6, PAX3, PCDH15, PDCD11, PDE4DIP, PDGFRB, PICALM, PIK3C2G, PIM1, PKHD1, PLAG1,
PLAT, PLCG1, PLK3, PMS1, PPM1E, PRDM16, PRKCA, PRKCH, PRKCQ, PRKD2, PRKD3, PRKDC, PRRX1, PTEN, PTPRC, RAD21, RAPGEF2, RBL1, RCBTB2, RECQL4, RET, RGL2, RICTOR, RIOK1, ROBO2,
ROCK2, ROR2, RPL22, RPS6KA6, SACS, SCRIB, SCYL1, SEPTIN3, SEPTIN6, SET, SETDB1, SIK1, SNX19, SORL1, SOS1, SOX10, SPTAN1, SRF, SRSF3, STAG3, STK24, STK36, TAB2, TAOK3, TBX18,
TEC, TFDP1, TFRC, TGFB2, TGFBR2, THBS3, TLN1, TNFAIP3, TNFRSF11B, TNFRSF12A, TNFRSF17, TNFSF10, TNKS2, TNRC6B, TOP1, TOP2A, TOPBP1, TP53, TRIB2, TRPM6, TRPS1, TRRAP, TSC2, TTN, UBE2O,
UNC13C, VEGFC, VPS13B, WLS, WNK2, ZFYVE9, ZNF217, ZNF423
